Organism: Homo sapiens
Source: miEAA, NPInter precursor

microRNAs (1):
- hsa-mir-122

microRNA set: NONHSAG037792
